# Driver genes in ANGS

Organism: Homo sapiens
Source: IntOGen compendium of mutational cancer drivers

Drivers (27):
- NTRK2 (neurotrophic receptor tyrosine kinase 2): activating, (11% of 37 samples, CBIOP_WXS_ANGS_TREATED_2020)
- POT1 (protection of telomeres 1): activating, (16% of 37 samples, CBIOP_WXS_ANGS_TREATED_2020)
- TSC2 (TSC complex subunit 2): loss of function, (8% of 37 samples, CBIOP_WXS_ANGS_TREATED_2020)
- ARID1B (AT-rich interaction domain 1B): activating, (9% of 34 samples, CBIOP_WXS_ANGS_UNTREAT_2020)
- PTCH1 (patched 1): activating, (11% of 37 samples, CBIOP_WXS_ANGS_TREATED_2020)
- EP300 (EP300 lysine acetyltransferase): activating, (11% of 37 samples, CBIOP_WXS_ANGS_TREATED_2020)
- ABCC4 (ATP binding cassette subfamily C member 4 (PEL blood group)): activating, (12% of 34 samples, CBIOP_WXS_ANGS_UNTREAT_2020)
- FLT4 (fms related receptor tyrosine kinase 4): activating, (14% of 37 samples, CBIOP_WXS_ANGS_TREATED_2020)
- NF1 (neurofibromin 1): activating, (12% of 34 samples, CBIOP_WXS_ANGS_UNTREAT_2020)
- PTPRB (protein tyrosine phosphatase receptor type B): loss of function, (24% of 34 samples, CBIOP_WXS_ANGS_UNTREAT_2020)
- TP53 (tumor protein p53): loss of function, (6% of 34 samples, CBIOP_WXS_ANGS_UNTREAT_2020); (27% of 37 samples, CBIOP_WXS_ANGS_TREATED_2020)
- PTEN (phosphatase and tensin homolog): activating, (9% of 34 samples, CBIOP_WXS_ANGS_UNTREAT_2020)
- TRRAP (transformation/transcription domain associated protein): loss of function, (14% of 37 samples, CBIOP_WXS_ANGS_TREATED_2020)
- RET (ret proto-oncogene): loss of function, (5% of 37 samples, CBIOP_WXS_ANGS_TREATED_2020)
- PDGFRB (platelet derived growth factor receptor beta): activating, (8% of 37 samples, CBIOP_WXS_ANGS_TREATED_2020)
- FAT1 (FAT atypical cadherin 1): activating, (6% of 34 samples, CBIOP_WXS_ANGS_UNTREAT_2020)
- ANK1 (ankyrin 1): loss of function, (5% of 37 samples, CBIOP_WXS_ANGS_TREATED_2020)
- PLCG1 (phospholipase C gamma 1): activating, (15% of 34 samples, CBIOP_WXS_ANGS_UNTREAT_2020)
- FAT3 (FAT atypical cadherin 3): activating, (12% of 34 samples, CBIOP_WXS_ANGS_UNTREAT_2020)
- ERG (ETS transcription factor ERG): activating, (5% of 37 samples, CBIOP_WXS_ANGS_TREATED_2020)
- PIK3CA (phosphatidylinositol-4,5-bisphosphate 3-kinase catalytic subunit alpha): activating, (15% of 34 samples, CBIOP_WXS_ANGS_UNTREAT_2020); (8% of 37 samples, CBIOP_WXS_ANGS_TREATED_2020)
- NOTCH1 (notch receptor 1): activating, (5% of 37 samples, CBIOP_WXS_ANGS_TREATED_2020)
- KDR (kinase insert domain receptor): activating, (12% of 34 samples, CBIOP_WXS_ANGS_UNTREAT_2020); (11% of 37 samples, CBIOP_WXS_ANGS_TREATED_2020)
- HRAS (HRas proto-oncogene, GTPase): activating, (8% of 37 samples, CBIOP_WXS_ANGS_TREATED_2020)
- RNF213 (ring finger protein 213): loss of function, (5% of 37 samples, CBIOP_WXS_ANGS_TREATED_2020)
- NRAS (NRAS proto-oncogene, GTPase): activating, (9% of 34 samples, CBIOP_WXS_ANGS_UNTREAT_2020)
- ZBTB48 (zinc finger and BTB domain containing 48): activating, (8% of 37 samples, CBIOP_WXS_ANGS_TREATED_2020)

Parent terms: is a Cancer driver genes, all tumour types
